calcium channel regulator activity (GO:0005246)
Caenorhabditis elegans, WormEnrichr library GO Molecular Function AutoRIF

Set type: genes linked to the term through PubMed papers that mention both

Genes (17):
- egl-19 (Voltage-dependent L-type calcium channel subunit alpha)
- unc-31 (Calcium-dependent secretion activator)
- itr-1 (Inositol 1,4,5-trisphosphate receptor itr-1)
- olrn-1 (G_PROTEIN_RECEP_F1_2 domain-containing protein)
- egl-44 (TEA domain-containing protein;Transcription enhancer factor-like protein egl-44)
- cav-1 (Caveolin;Caveolin-1)
- daf-2 (Insulin-like receptor subunit beta;Protein kinase domain-containing protein;receptor protein-tyrosine kinase)
- cav-2 (Caveolin-2)
- lov-1 (Location of vulva defective 1)
- erl-1 (Erlin)
- unc-103 (Cyclic nucleotide-binding domain-containing protein;Potassium voltage-gated channel unc-103)
- egl-46 (Transcription factor egl-46)
- unc-2 (Voltage-dependent calcium channel type A subunit alpha-1)
- ocr-2 (Ion transport domain-containing protein)
- daf-19 (RFX-like transcription factor daf-19)
- daf-16 (Forkhead box protein O)
- slo-2 (RCK N-terminal domain-containing protein)
